# Menstruation Disturbances

Organism: Homo sapiens
Source: Harmonizome dataset CTD Gene-Disease Associations
Set type: disease
Association: gene-disease associations by manual literature curation
Measurement: association by literature curation

Genes (21):
- FSHB (follicle stimulating hormone subunit beta)
- PRL (prolactin)
- IFNG (interferon gamma)
- CYP3A4 (cytochrome P450 family 3 subfamily A member 4)
- TNF (tumor necrosis factor)
- AR (androgen receptor)
- LHB (luteinizing hormone subunit beta)
- VEGFA (vascular endothelial growth factor A)
- BAX (BCL2 associated X, apoptosis regulator)
- ABCB1 (ATP binding cassette subfamily B member 1)
- GSTM1 (glutathione S-transferase mu 1)
- FAS (Fas cell surface death receptor)
- EGR2 (early growth response 2)
- DRD2 (dopamine receptor D2)
- BCL2 (BCL2 apoptosis regulator)
- IL10 (interleukin 10)
- CASP3 (caspase 3)
- DCN (decorin)
- ESR2 (estrogen receptor 2)
- ACHE (acetylcholinesterase (Yt blood group))
- HSD11B2 (hydroxysteroid 11-beta dehydrogenase 2)

Link: http://ctdbase.org/detail.go?type=disease&acc=MESH:D008599
